Cephalorhynchus eutropia: curated Gene Ontology annotations
Source: UniProt-GOA
Evidence codes: ISS sequence or structural similarity

mitochondrial inner membrane (cellular component, GO:0005743)
- MT-CYB (Cytochrome b): located in, ISS
